Set: uDENN
Species: Homo sapiens
Database: Enrichr library Pfam InterPro Domains
Set type: genes whose proteins contain a domain or belong to a family
Resource: ftp://ftp.ebi.ac.uk/pub/databases/interpro/

Genes (15):
MADD, SBF2, DENND1B, DENND4B, DENND1C, SBF1, DENND2C, IPR005113, DENND5B, DENND2D, DENND4A, DENND2A, DENND1A, DENND5A, DENND2B
